# pancreatitis

Organism: Homo sapiens
Source: Harmonizome dataset GWASdb SNP-Disease Associations
Set type: disease
Association: gene-disease associations by manual GWAS curation
Measurement: genetic association by data aggregation from genome-wide association and other genetic association studies

Inflammation of the pancreas.. INFLAMMATION of the PANCREAS. Pancreatitis is classified as acute unless there are computed tomographic or endoscopic retrograde cholangiopancreatographic findings of CHRONIC PANCREATITIS (International Symposium on Acute Pancreatitis, Atlanta, 1992). The two most common forms of acute pancreatitis are ALCOHOLIC PANCREATITIS and gallstone pancreatitis. (Experimental Factor Ontology, EFO_0000278)

Genes (2):
MORC4 CLDN2

Link: http://jjwanglab.org/gwasdb/gwasdb2/gwasdb2/go_trait/DOID:4989
